# unsaturated fatty acid biosynthetic process

Organism: Candida dubliniensis CD36
Source: Gene Ontology annotations
Aspect: biological process
Evidence codes: IEA electronic annotation

The chemical reactions and pathways resulting in the formation of an unsaturated fatty acid, any fatty acid containing one or more double bonds between carbon atoms.

Genes annotated directly (1):
- OLE2 (Ole2p): acts upstream of or within, IEA

Identifier: GO:0006636
Synonyms: unsaturated fatty acid anabolism; unsaturated fatty acid biosynthesis; unsaturated fatty acid formation; unsaturated fatty acid synthesis
Parent terms: is a fatty acid biosynthetic process; is a unsaturated fatty acid metabolic process
